Relations of Homo sapiens LAPTM4B in curated interaction databases, through Pathway Commons

LAPTM4B interacts with ABCB1 (IntAct) [PMID 20711237]; ANKRD22 (BioGRID) [PMID 33961781]; BDKRB1 (IntAct/BioGRID) [PMID 28298427]; CGRRF1 (IntAct/BioGRID) [PMID 32296183]; CTXN3 (IntAct/BioGRID) [PMID 32296183]; CX3CL1 (BioGRID) [PMID 33961781]; CYB561A3 (IntAct/BioGRID) [PMID 32296183]; DGCR2 (BioGRID) [PMID 33961781]; DLK1 (IntAct/BioGRID) [PMID 26186194, 28514442, 33961781]; EGFR (IntAct) [PMID 25594178]; EMP1 (IntAct/BioGRID) [PMID 32296183]; ENTPD7 (IntAct/BioGRID) [PMID 28514442]; EXOC3 (IntAct) [PMID 25594178]; EXOC4 (IntAct) [PMID 25594178]; EXOC7 (IntAct) [PMID 25594178]; FGFR2 (IntAct) [PMID 25594178]; GJA8 (IntAct/BioGRID) [PMID 32296183]; GPX8 (IntAct/BioGRID) [PMID 32296183]; HCST (BioGRID) [PMID 33961781]; HGS (BioGRID) [PMID 25588945]; HNF4A (BIND) [PMID 14988562]; IFNAR1 (IntAct/BioGRID) [PMID 32296183]; IGFBP5 (IntAct/BioGRID) [PMID 32296183]; IL20RA (IntAct/BioGRID) [PMID 28514442, 33961781]; ISLR2 (IntAct/BioGRID) [PMID 32296183].
LAPTM4B interacts with KCNE3 (BioGRID) [PMID 33961781]; KIR2DL4 (BioGRID) [PMID 33961781]; LYPD3 (IntAct/BioGRID) [PMID 26186194, 28514442, 33961781]; MET (IntAct) [PMID 25594178]; MTIF3 (IntAct/BioGRID) [PMID 32296183]; NAALADL2 (IntAct/BioGRID) [PMID 25416956]; NEDD4 (BioGRID) [PMID 22096579, 25588945]; NRG1 (IntAct/BioGRID) [PMID 32296183]; NRROS (BioGRID) [PMID 33961781]; ODF4 (IntAct/BioGRID) [PMID 32296183]; PCDHAC2 (IntAct/BioGRID) [PMID 28514442, 33961781]; PCDHB1 (BioGRID) [PMID 33961781]; PCNA (IntAct) [PMID 26030842]; PDGFRB (IntAct) [PMID 25594178]; PIK3R1 (IntAct) [PMID 20711237]; PIP5K1C (BioGRID) [PMID 25588945]; RETREG1 (IntAct/BioGRID) [PMID 26186194, 28514442, 33961781]; SCARB2 (IntAct/BioGRID) [PMID 32296183]; SLC22A1 (BioGRID) [PMID 31318583]; SLC22A2 (BioGRID) [PMID 31318583]; SLC29A2 (IntAct/BioGRID) [PMID 32296183]; SLCO6A1 (IntAct/BioGRID) [PMID 28514442, 33961781]; SNX5 (BioGRID) [PMID 25588945]; TFRC (BioGRID) [PMID 22096579]; TGFA (BioGRID) [PMID 33961781].
LAPTM4B interacts with TMEM231 (IntAct/BioGRID) [PMID 26186194, 28514442]; TMEM59 (BioGRID) [PMID 33961781]; TMEM86B (IntAct/BioGRID) [PMID 32296183]; TNFRSF10A (IntAct/BioGRID) [PMID 28514442]; TNFRSF10B (IntAct/BioGRID) [PMID 26186194, 28514442, 33961781]; TNFRSF10C (BioGRID) [PMID 33961781]; TRARG1 (BioGRID) [PMID 32296183]; TSPAN31 (BioGRID) [PMID 33961781].